# Gata3 (GATA binding protein 3) (part 2 of 4)

Organism: Mus musculus
Source: TFLink, small- and large-scale evidence

Targets, continued:
Cdkl5, Syn1, Zfp692, Myg1, Nyap1, Cacybp, Parl, Cyb561a3, Rpp38, Wdr5, Slc38a12, Lipt1, Ypel3, Zfp667, Emb, Pabpc1, Trp53bp2, Pip5k1a, Thoc6, Kdsr, Cwc15, Rprd1b, Shisa6, Siah1a, Gtf3c6,
Ca7, Ighv1-78, E4f1, Myoz2, Zfp458, Mia2, Dok2, Astl, Iqgap1, Kcnq5, Khk, Rmdn2, Alpk1, Tspan10, H2-Eb2, Hey2, Secisbp2, Tuba4a, Chuk, Prkcsh, Epb41l4a, Med31, Nxpe2, Fundc1, Uaca,
Fbxo6, Duoxa2, Zbtb38, Slc25a20, Sox9, Txk, Gpr68, Pgm2l1, Mepce, Abl2, Pcp4, Ighv15-2, Lix1, 9630041A04Rik, Socs2, Zrsr2-ps1, Blvra, Sox13, Naip5, Pde4a, Inpp5d, Lats1, Or13a26, Phospho1, Selenoi,
Fzd7, Micall2, Dnajc9, Katnal1, Fam43a, Capza2, Serpinb1a, Bad, Isg20l2, Taf9, Mif, Cpeb2, Zfhx2, Cox5b-ps, Dgkd, Bloc1s2, Apbb1, Scrn2, Paxip1, Sod2, Armc3, Vezf1, Arhgef10l, Smad4, Igfbp4,
Fundc2, Pon2, Fgfr1, Pigw, Nomo1, Prr5l, A630001G21Rik, Taf6l, Bcas3, Iars1, Ranbp1, Shox2, Pigm, Scn2b, Nxt1, Pebp1, Apbb3, Setd3, Sirt7, Ptbp1, Csf1r, Pdia6, Recql5, Copg2, Impa1,
Tg, Rpl39, Prdx3, Selenop, Zfp64, Ppargc1a, Rnf32, Tex22, Mrpl39, Calhm2, Samhd1, Tmem50a, Mcur1, G0s2, Zfp788, Zfp120, M1ap, Olfm2, Stab2, Or8k38, Patj, Pym1, Pigs, Zfp930, Prdx1,
Edem1, Riox1, Slx1b, Mrpl36, Ptprg, Spx, Zfp318, Slc6a9, Gm28041, Map2k7, Simc1, Hint1, Qrfp, Atg13, Olfml3, Erg, Supt4a, Degs1l, Kantr, Mcc, Atp13a4, Rnf187, Pla2r1, Sema6d, Atat1,
Lamp2, Zdhhc5, Rwdd4a, Dad1, Siae, Wipi1, Mad2l1, N4bp3, Homez, Mavs, Zswim3, Aasdh, Gadl1, Dctn5, Abcd1, Atp6v0e, Pepf, Spire2, Lgals4, Irf2bp1, Zcchc18, Dsg2, Plek2, Cd80, Clrn2,
Timm29, Arhgap11a, Ovgp1, Polr3a, Parp4, Castor1, Polr1has, Il31, Plcl2, Tfg, Adh1, Fut9, Cyp11a1, Prkab1, Odr4, Mterf4, Itga6, Alox5ap, Chil5, Bloc1s6, Tacc3, Hspa5, Cby1, Tmem106c, Nckap1l,
Icos, Fanca, Cdk2ap1, Hibadh, Nfkb1, A130057D12Rik, Chi3l1, Cdkn2b, Armc7, Atad1, Lat2, Tlr12, Zfp595, Sorcs2, H2bc21, Csf2rb2, Six5, Bag4, Rinl, Pex3, Clic1, Slc4a1, Med13l, Trim46, Chst8,
Fam98a, Rbm33, Jagn1, Ahcy, Gnptg, Baalc, Ogfod1, Elobl, Mrps2, Ldha, Slc35h1, Fbxo36, Sec22a, Abhd16b, Wdr38, 2810021J22Rik, Wasl, Zbed4, Slc25a27, Nebl, Igtp, 1700019A02Rik, Eif2ak2, Tbc1d2, Fstl5,
Mslnl, Ptgir, Pbld1, Tbcc, Kdm6a, Chmp6, Ccr8, Iqck, Ror1, Pcdhb14, Nup205, Usp47, Scaf4, Bicral, Ppp6r3, Sash3, Vgll2, Cul9, Zik1, St6gal1, Ctdspl, Rtf2, Tnrc6a, Fam72a, Sync,
Kcnab2, Trbv5, Rasa2, En2, Cic, Prickle1, Slc25a32, Sgcb, Tnfsf14, Ptcd1, Keap1, Pcdhgc3, Gatd1, Sfxn2, Thrap3, Hdac4, Acy1, Il1r2, Taf5l, Ftl1, Gbp7, Nedd9, Hmgxb3, Ptdss2, Uqcrc2,
Gm17349, Ms4a6b, Pnkd, Clba1, 4930519P11Rik, P2ry6, Stac2, Samm50, Chsy1, Morc3, Zmym1, Neil2, Dlgap4, Ccnf, Rfxap, Tbpl1, Rpl14, Gm17268, Calm3, Lrrc72, Alkbh7, Abr, Pbrm1, Pcdh1, Stx2,
Gm10521, Sfxn1, Celf3, Ing5, Tspo, Rnls, BC048562, Lrif1, Zfp516, Higd2a, Mrto4, Papln, Dnajc15, Sfn, Aoc1, Trim12c, Egr1, Fut8, Rrp1, Rnf167, Hsd17b12, Arl4c, Nfil3, Rhot1, Sycp1,
Mlh1, Arih2, Thrsp, Cfap184, Jakmip1, Adam28, Psmg1, Adgrl4, Ikbip, Impdh2, Clic5, Usp32, Cinp, Dnajc11, Nckap5l, Pidd1, Mcm4, Dennd1a, Zp1, Klf2, Phxr4, Prkaca, Mxd4, Aco1, Zc3h14,
Ercc5, Shpk, Foxred2, Hpd, Bcl6, Clk1, Srsf9, Them5, Hes1, Pkhd1l1, Flvcr1, Aimp2, Vps13d, Ddhd1, Rab43, Rpap1, Hacl2, Hif1a, Adgrg3, Bahcc1, Cnnm4, Bnc1, Mettl21a, Slc52a2, Asf1b,
Acp5, Zmym3, Cfb, Nudcd2, Rmp64, Ca9, Nags, Ap1s2, Gm11168, Ebf4, Nfib, Srrm3, Htr1b, Arhgap4, Kif9, Mbtps2, Ssbp4, Jmjd7, Tpra1, Pigh, Aprt, Or51v14, Tbc1d20, Fn3k, Slc36a1,
Ift140, Ctns, Fam43b, C130032M10Rik, Or52z12, Gclm, Bag5, Cnga3, Tyms, Lgals1, Bag2, Mrfap1, Gbp5, Iscu, Ubtd2, Rab27a, Zkscan8, Prkd2, Ankrd2, Isca1, Ppp1r9b, Zfp87, Oma1, Cox5a, Adamtsl5,
Sumo3, Vmn1r214, Ppie, Tbc1d9b, Tnfrsf18, Nip7, Flad1, Dmac1, Gpatch11, Nsrp1, Lrrfip1, Atxn2, Rnf10, Isca2, Ogg1, Cnot9, Tspan32, Prnp, Slc6a13, Tomm40l, Tifab, Slc13a3, Mlf1, Bltp1, Pdlim2,
Batf2, Ifitm6, Fam91a1, Bola2, Usp15, Drg1, Lrrc59, Spidr, Dnajc2, Agfg2, Dcaf1, Pkib, Klhl7, Cyp4f16, Rptor, Usp42, Bok, Copb2, Bend6, Gng4, Flot1, Prl, Gpalpp1, Cep135, Bud23,
Tsku, Slc52a3, Heatr5a, Zc3h4, Cplane2, Igkv9-123, Ifitm1, Slc8a3, Pde4dip, Vasp, Abcf1, Champ1, Cog2, Gm10964, Ca12, Relt, Gm42420, Trpv4, Arf2, Mrps14, Zfp950, Itga3, Zswim8, Tcof1, Xrra1,
Ttll13, Ammecr1l, Nlk, Ap3b1, Acad11, Mkks, Foxj2, Ankrd26, Mast3, Tmub1, Gstm5, Fhip2b, Lmf1, Jph4, Fcho1, Niban2, Sphk2, Scg5, Tuba8, Slc38a7, Vmn2r27, Zdhhc21, Taf4b, Antxr1, Nasp,
R3hdm4, Fahd1, Gid8, Pawr, Serpine2, Cdkn2c, Zfp825, Wdcp, Cdadc1, Nol9, Mvb12a, Pdcd6, Gm5444, Klf13, Gpr87, Prss48, Khnyn, Spmip8, Pik3cb, Trbj2-7, Tmem184c, Nsmf, Kdm8, Aftph, Gba2,
Ttc6, Traf7, Cnnm3, Jrk, Fasn, Ccdc33, Gm5150, Alox15, Trbc1, Csnk2b, Vrk1, Trim56, Chd9, Rit1, Oser1, Gjc2, Plbd2, Brme1, Ndufv3, Sesn1, Fancg, Ifi44l, Cela2a, Dnajc21, Rnf5,
Cd3d, Fhod1, Ttll12, Pdcd1lg2, Syne4, Otud4, Ndel1, Or2v2, Pdia3, Tmbim1, Emc6, Dhrs7, Cdc42ep3, Wdr45b, Leo1, Ppp1r36dn, Mindy1, Rmnd5a, Rad54l2, Tktl1, Card11, Snx33, Ensa, Mtmr6, Fbxo48,
Oas2, Mcph1, Phox2a, Bltp3a, Dnhd1, Dennd1b, Nfrkb, Calhm5, Cetn4, Ppt1, Tmtc4, Mdn1, Chmp7, 4933424G06Rik, Xpo5, Slc30a7, Polr1d, B230217C12Rik, Rps15a, Srfbp1, Vma22, Alyref, Tnip1, Plekhh3, Gabra2,
Crtc2, Fus, Ndufa6, Kmo, Dvl3, Slc61a1, Lrguk, Arhgef39, Ssrp1, Arl6ip1, Parp16, Postn, Gzmc, Pals2, Ankrd22, Mycbp, Zfp280b, Atp5mc2, Rad52, 9430069I07Rik, Katna1, Trbj2-2, Taf1a, Abt1, Lefty1,
Sfxn5, Hltf, Ccdc201, Dapp1, Ubox5, Cks1b, Hnrnpa2b1, Ccdc88a, Dnajc17, Vdac3, Fmnl1, Commd4, Idh3a, Cdk13, Gpr18, Vamp1, Brinp1, Tmco1, Mrpl28, Pls1, Fan1, Zfp212, Cacnb1, Lmod3, Mmp27,
Taok2, Asb13, Rab11fip2, Yipf2, Bloc1s4, Frg1, Pigq, Zzz3, Lpar5, Inip, Armc10, Dtx1, Amn1, Itgav, Cyp20a1, Spns2, Plxnb1, Adck5, Fancm, Cdk14, Emc8, Aig1, Bcas2, Nxph2, Mex3b,
Zfp933, B4galt2, Ms4a5, Tmem64, Gcdh, Gabarap, Rffl, Kin, Mdh1, Map9, Gimap7, Dnajc8, Tlr7, Mrm2, Rasl12, Sqstm1, Tax1bp3, Zranb1, Fam184a, Rab11fip3, Acyp1, Rad9a, Zfp954, Ssr3, Mfsd1,
Pgap3, Syce3, Nabp2, Wdr33, Rps10, Nudt16l1, Rax, Scara3, Dcaf12, Eno4, Fhit, Tgtp1, Drosha, Sh2d5, Cfap45, Selenow, Tut1, Mrpl30, Cdx2, Ccdc34, Uimc1, Snx10, Top1, Fnta, Med28,
Dars1, Slc12a8, Jpt1, Psmd5, Insrr, Dexi, Mki67, Ceacam2, Gm9961, Tiam1, Rps23, Ppm1g, Zbed3, Polr2b, Galt, Tmem40, Atp6v0b, Ppp1cc, Mtfmt, Ddx20, H2ac11, Angel2, Ccdc187, Dhtkd1, Hist1h2ap,
Mipol1, Epo, Zfr, Ahsg, Chrna6, Lifr, Psmd2, Sipa1, Pkd2l2, Pfas, Acvr1, Cdh8, Rpl8, Samd4, Ccnb1, Phgdh, Tmem260, Icam4, Taf3, Pgf, Nol6, Ddi2, Lyrm7, Rbm27, Rgs3,
Crocc, Ttc13, Kcnt1, Spata1, Tspan15, Serpina3f, Snrpd3, Pcgf2, Brms1, Pbk, Epas1, Tnfsf13b, Lrrc25, Dpy19l2, Gigyf2, Gtpbp10, Parp3, Cdc42, Spryd7, Bcl2l14, Suclg2, Nanos1, Or51b6b, Psmb9, Tmem177,
Bcl2, Trbc2, Ccdc59, Phactr2, Coro1c, Trav16, Cpd, BC024978, Osgep, Tgoln1, Strap, Adrb1, Myadml2, Rbms1, Mob3a, Snx19, Cimip4, Slc36a4, Dync2i1, Ubap1l, Hus1, Tom1l1, Blnk, Srsf11, Clec4g,
Sh2b2, Zfp704, Cep128, Nufip1, BB014433, Rpl7, Dglucy, Marchf6, Cxcl2, Patl1, Zfp13, 4933421I07Rik, Ipo9, Gramd2a, Ctnnbip1, Tmem267, Knop1, Sh3glb1, Gtf2a2, Fn3krp, Uhmk1, Gfer, Luc7l, Tmem217, 4930447C04Rik,
Slc35b3, Htr2c, Gca, Zfp316, Papolg, Wrnip1, Brca2, Alad, Washc1, Ankrd13a, Wsb2, Tas2r134, Pcdh9, Bop1, Apba3, Vstm4, Hs2st1, Gdpd5, Socs7, Dab1, Dock3, Rad9b, Marf1, Pik3ap1, Shld1,
Zfp74, Phip, Haus4, Ebf2, Tpp1, Il2ra, Dnajc4, Pitx3, Alg3, Scand1, Cdkn2d, Plekhm2, Sgsm3, Usp49, Alkal1, Trp53i13, Rai1, Phf21a, Ticam2, Atp6v1f, Tbc1d9, Plekha4, Edaradd, Atp11b, Habp4,
Tctn3, Pnpla2, Rxrb, Nuf2, Fam221a, Galk2, Alcam, Ccn4, Ubb, Gxylt1, Zfp146, Kifc5b, Myo18b, Rab30, Gorab, Etv6, Serpinb6a, Apol8, Mblac2, Slc7a11, Ccdc50, Btk, Hint2, 4930550C14Rik, Icam2,
Otulin, Tppp3, Pdss2, Spi1, Gramd4, Slc7a1, Anapc7, Slc30a9, Eef2k, Pgrmc1, Tmem181a, Trrap, Klf16, Insl5, Xkr8, Leprotl1, Akt2, Pdgfd, Paxx, Hacd2, Zcchc10, Ino80b, Hip1, Bub1, Egr3,
Masp2, Golga2, Best1, Rita1, Tbcd, Plpbp, Ccny, Msl2, Gbp4, Micu3, Klhl36, Cpe, Zbtb48, Upk2, Padi6, Itpr2, Ubp1, Tex14, Syt17, Pdyn, Angpt2, Pck2, Ppm1a, Bcl10, Fbxo11,
Zfp62, Ubn2, Tbc1d22a, Gm5113, Mcee, Optc, Ndufs7, Gm7008, Efna1, Slc39a8, Nav2, Tmem132e, Zfp511, Mospd3, Znhit3, Gpr183, Fras1, Spryd3, Tle4, Trbv23, H2ac12, Atg7, Pfdn5, Haus1, Sh3glb2,
Fcrl1, Map1a, Kdm5c, Kcnn2, Cryl1, Kcnh1, Cux1, Gstcd, Gm28051, Asrgl1, Runx2, Klhdc1, Adh6b, Sirt4, Ifi213, Lpl, Elob, Ctse, Rrp1b, Plekhm1, Tac1, Yy1, Zfp420, Megf9, Ccna1,
Gss, Stat5b, Rasa1, Tbx4, Aaas, Atp5pb, Ift27, Ociad2, Shf, Aldh9a1, Me2, Nat8f1, Wdr54, Clp1, Bpgm, Pabpc4, Zfp706, Grb2, Capns1, Plk1, Ank1, Rdx, Strn4, Lypd9, Rbm12,
Mymk, Rps27l, Il3, Clec16a, Melk, Gm20532, Bcl2l1, Arhgap1, Slc43a3, Cisd2, Mkrn2, Tnpo2, Rrm2b, Cnnm1, Msantd1, Kif18a, Lrriq1, Zfp61, 1810024B03Rik, Polr2c, Eri1, Pdcd2, Lrriq4, Cops4, Eda,
Cavin4, Dnajb9, Hmgn5, Ppp2r5e, Wls, Rheb, Tpo, Bcl9, Lmbrd1, Eogt, Atg4b, Zfp267, Ccdc85b, Pak1ip1, Ido2, Npc1, Tbc1d19, Tceanc, Fbxo31, Arl14ep, Acer1, Cstad, Tnip2, Dhrs11, Tlr9,
Hmgcr, Slc9a5, Gpr65, Nkapd1, Rnf169, Ccng1, Cbx4, Vcan, Rps28, Topbp1, Ran, Pmis2, Aim2, Heatr3, Srf, Zfp709, Cpsf7, Got2, Yars2, Tcf3, Ubiad1, Ncf4, Ncoa4, Trav5-1, Dhodh,
Nmd3, Shbg, Speg, Zfp472, Tmem175, Bbc3, Nfkbil1, Psd4, Strip1, Cd226, Rnf185, Ktn1, Erv3, Gys1, Nxt2, Ppt2, Xpo1, Ric8a, Rabgef1, Chkb, Cep170b, Bid, Tnfsf10, H2ac13, Snapc1,
Enpep, Atl2, Susd3, Whamm, A930003A15Rik, Pou2af1, Ern1, Ece1, Tra2a, Cdk4, Sgms2, Hnrnpu, Mphosph8, Ash2l, Pip5k1c, Tnfrsf26, Fchsd1, Vhl, Ap3s2, Timm50, Tasor, Crtc1, Tssk6, Ptpn7, Gpat3,
Hs6st3, Zfp512b, Cracr2a, Tnfaip6, Mtf1, Ctxn3, Mfsd8, Gfm1, Mnmip1, Vps37c, F3, Iqch, Fam114a2, Siah1b, Pdcd4, Mlxipl, Tmed5, Spag9, Krtap12-23, Mib2, Nrde2, Ikbke, Tmprss9, Ulbp1, Rpl6,
Dynll1, Ppbp, Abtb2, Nme8, Mrgpra6, Tmem11, Gm10778, Larp7, Klhl20, C2cd5, Or52b3, Nab1, Elac2, Cops9, Trappc2l, Atp7a, 4933408J17Rik, Slc24a3, Prl3b1, Psmd6, Slc22a15, Bfar, Calr3, Rgs12, Cant1,
Klhl26, Gipc1, Wfdc3, Pex7, Stk35, Rcn2, Srrd, Trim36, Glipr2, Mrpl44, Ptp4a3, Cdr1, Gm973, Lrrc75b, Eif4g2, Slc5a5, Arhgef17, Maoa, Cth, Vmn1r1, Dnah8, Dda1, Cenpv, Spmip7, Nrxn3,
Utp14b, Actr1a, Ctdnep1, Zfp28, Slc6a4, Lsm11, Cd300ld, Yjefn3, Spata3, Myl9, Slc2a12, Ppp5c, Anln, Dnaja2, Nudt7, Atp2b2, Rpl24, Golga1, Rest, Cmc4, Anxa4, Cxcr2, Atad3a, Pou5f1, Yif1a,
Mcm2, Med9, BC035044, Lin28a, Cd151, Tbcb, Cct3, Vgf, Arl5c, Gale, Slc2a9, Gabrb2, Ydjc, Gdi2, Cp, Parp6, Lrp11, Rps13, Zfp952, Golga3, Cfap74, Thap7, Atg10, Or5af1, Msrb3,
Pard3, Cnot12, Bbof1, Hsp90b1, Adprs, Trpc4ap, Mccc2, Map3k15, Zc3h6, Ndst2, Nrap, Cd164, Jkamp, Erich1, Ift20, Pck1, Tmem242, Raf1, Dlg1, Tank, Sptlc2, Zfp36l2, Stxbp1, Hspa4l, Trim11,
Itga9, Ep300, Pofut2, Gm3336, Ccndbp1, Atrnl1, Surf4, Cdc37, Snrpg, Mapda, Tnnt1, Cacna1s, Men1, Lin52, Srek1ip1, Umps, Opa3, Chordc1, Eeig1, Josd2, Acad9, Mrps17, Rce1, Samd10, Zc3h18,
Pdia5, Smg9, Notch1, Hoxc13, Kif1c, Slc22a23, Rmdn1, Kctd7, Nudt13, Cnot8, Mga, Rpl26, Tnni3, Fbxl19, Kif14, Mab21l3, Ca5a, Cox6a1, Cnih3, Rint1, Tspyl3, Map4k2, Rbm7, Ctsw, Ehmt2,
Tial1, Cep41, Trappc10, Urgcp, Cradd, Acsl6, Ell, Ndufb10, Slc6a6, Appl1, Acsm2, Pja2, Tyro3, Itch, Ankrd50, Poglut1, Cog3, Hook2, Meis3, Slc25a19, Zmynd12, Cblc, Rusc1, Dock9, Rell2,
Junb, Slc44a1, Sgtb, Hmox2, Zfp367, Trav3-3, Lysmd1, Nek3, Sema4d, Prim2, Gnai2, Ankrd42, Slc6a8, Tatdn1, Slc35d1, Nmnat1, Alkbh8, Cwf19l2, Chst14, Med11, Aadacl2fm3, Rab14, Trappc3l, Snap91, Cpne2,
Prdm15, Jph3, Tph2, Glg1, Sema4b, Gm5148, Clec4a3, Epm2aip1, Kptn, Hrh1, Lyzl4, Mtrf1l, Zfp526, AA474408, Ccdc30, Mterf1b, Ptges3l, Tmed10, Chchd1, Stk40, Fabp6, Col16a1, Cdc25c, Rnf25, Slc4a7,
Gstz1, Gm11060, Psrc1, Depdc1b, Smad7, Pigu, Trbv20, Tbx6, Gm26897, Mtmr2, Ogfod2, Fbxl20, Itpr3, Tcf25, Zfp768, Cdc34, Slc66a3, Hsd17b1, Rgcc, Abhd18, Pomgnt2, Trim7, Scaf1, Dut, Nfu1,
Snip1, St3gal3, Pgbd1, Ubald2, Zeb1, Hacd4, Ankrd6, Dnajc5g, Vta1, Zbtb45, Bcas1, Pex19, Neil1, Aatk, Atxn7, Ppp2r5d, Lypd6, Hilpda, Psmb11, Pcyt2, Shisa5, Pbxip1, Rcan2, Yaf2, Ccdc71,
Mien1, Bnip3l, Commd9, Zfp983, Sft2d1, Qki, Pex26, Ola1, Rps29, Wipf1, Tceal5, Rp2, Kifc1, Ascl1, Cst5, Tle1, Efcab12, Gata3un, Ccdc196, Sh2d3c, Rsrp1, Pik3r6, Gm21083, Slc30a2, Ube2f,
Rpl11, Gramd1b, Ciart, Dis3, Adora3, Amotl1, Muc5ac, Ganab, Sstr2, Ifnar2, Pdzd9, Rras, Polr1g, Henmt1, Rasa4, Dipk1b, Armc9, Zfp655, Baat, Itgax, Rnf14, Mis18a, Hacd1, Uqcr10, Fbxl15,
Trat1, Man1b1, Gbp9, Stard3nl, Prpf31, Dnajc18, Gdf1, Mllt3, Acaa2, Sars1, Orm3, Dera, Toe1, Ostf1, Slc9a7, Gimap8, Fos, Chtop, Smyd1, Ccbe1, Pimreg, Ccdc92, F10, Ehf, Afg2a,
Dcaf17, Sema3b, Mplkip, Zfp777, Fcsk, Socs5, Phlpp2, Ewsr1, R3hdm2, Ostc, Mrpl15, Phf3, 2610008E11Rik, Slc60a2a, Foxq1, Ephb6, Nicol1, Zfp319, Mlxip, Cdkn2a, Sp2, Trmt2b, Ighv1-42, Psph, Btrc,
Nhlrc2, Sned1, H2bc4, H2ac6, Musk, Donson, Eif4a1, Jazf1, Abca7, Sptan1, Oscp1, Copz1, Eif4ebp2, Lpcat2, Cmtr1, Aggf1, Gm20458, Cpa2, Gle1, Upf3b, Gm14403, Zfp866, Tbc1d12, Ldlrap1, Ints4,
Guca2a, Cdin1, Jmjd4, Pkn2, Wscd1, Baz1a, AW146154, Mief1, Slc25a53, Adck2, Slc34a3, Tmem59, Tmem14a, Rnf126, Tulp3, Duoxa1, Ms4a19, Blvrb, Otub2, Epb41l5, Fam216a, Defb20, Mcoln2, Rpl15, Ap1m1,
Gpam, Mybl2, Filip1, Sqor, Ruvbl1, Cpeb1, Cbfa2t3, Ptpn14, Sar1a, Nmbr, Slc30a1, Ly6g5c, Creb3, Zfp119b, Trp53inp1, Eml2, St6galnac3, Npas2, Acss2, Spmap2, Ercc2, Wdr19, Anapc1, Trnau1ap, Poldip3,
Mthfr, Pcnx1, Rnf4, Tlr5, Stx8, Catip, Creb1, Izumo1r, Rora, Ankrd46, Thumpd1, Pla2g2d, Ttc5, Lrrc46, Pop7, Mt-Cyb, Ctsl, Tmtc2, Ppp1r3f, Kif11, Retsat, Ifi207, Gm1043, Diaph1, Ndufv2,
Zfp12, Tax1bp1, Dnajc13, Ankrd13c, Rtn3, Dusp5, Fzd5, Ndufaf5, Unc13d, Psme1, Larp1, Mcrip2, Ubxn1, Lsm4, Tvp23b, Map4, Fastkd1, Mocs1, Rab2a, Or2y6, Dtx2, Tigd2, Hao1, Nfix, Rgs2,
S100z, Glb1l2, Spred1, Lamb2, Tspan5, Gabrr2, Kansl1l, Timp2, Saxo6, Elf2, Cyb561d1, Fip1l1, Slc17a5, Setd6, Ywhag, Akap5, Prlr, Mylk3, Snap29, Apex1, Morn1, Islr2, Arid4a, Gga1, Sectm1b,
Scarb2, Epdr1, Sgta, Pnpla7, Traj32, Oat, Nectin1, Morn5, Primpol, Rad21, Zfp551, Sumo2, Slc25a26, Gcn1, Lzts1, Tzmp1, Mrpl4, Defb22, Herc2, Neurl3, Muc1, Arhgef3, Slc39a14, Oaf, Lpcat4,
Syt4, Eif1b, Rln3, Zc3h11a, Zdhhc16, Slc12a4, Rcl1, Vdr, Mrpl32, Amph, Gtf2e1, Casp3, Tent5b, Cln6, Grm1, Rnf215, Hemgn, Gmip, Lypla1, Zw10, Rab4b, Mrps35, Chmp2b, Chmp4b, Fbxw11,
Hps4, Gm5431, Cep295nl, Bicdl1, Zfp369, Ccdc116, Cdc42se1, Ppfia4, Trim45, Prr14l, Lair1, Cbx5, Snn, Rab3d, Rab22a, Gm10961, Cpsf1, Cntnap1, Rnf112, Dnajc27, Bcl7a, Tll2, Adcy3, Hmga1, Ldlrad3,
Inpp5f, Slc35a4, F11r, Ccdc61, Ttc32, Vps39, Mettl14, Hmgn2, Sharpin, Lpcat3, Pfkm, Coro2a, Dr1, Rad23b, Coq8a, Ugt1a10, Slc37a3, D8Ertd738e, Ino80d, Slc29a3, Rap1gds1, Asb8, Mif4gd, Gnb2, Adam3,
Diaph3, Crlf3, Tmsb15b1, Adgrf1, Cacfd1, Snrnp70, Adam12, Qsox1, LTO1, Mrpl14, Cyp2b19, Hras, Hc, Plekhj1, Tmem263, Tfdp1, Zfp729b, Ankrd13b, Il11, Ccr2, Pura, Proser3, Epg5, Pfkfb2, Sulf2,
Fdx1, Traj50, Ncf2, Trbv2, Amt, Fau, Tbx18, Rpl23, Chp1, Serpina6, Pcmtd2, Il4i1, Kri1, Cers4, Nudt12, Serpinb9, Asf1a, Gm5089, Ptpn22, Wbp2nl, Spsb3, Hectd3, Pick1, Bcar3, Gart,
Spsb4, Csgalnact2, Uba2, Klhl3, Arrb2, Gtpbp8, Rrp9, Zdhhc17, Kcnab1, Srgap1, F8, Phf11b, Hccs, Npat, Rfesd, Ctbp1, Gm20403, Pde3b, Rapgef6, Vmac, Snhg16, Nt5dc3, Commd7, Gm20449, Susd1,
Mpp4, Ptpru, Adam11, Dusp6, Map3k8, Ppa2, Rab29, Nt5c, Rpl17, Ifitm10, Rock1, Atp7b, Nfkbia, Ilkap, Agfg1, Selenos, Fam149b, Spag16, Bche, Ncbp2, G430049J08Rik, Vti1b, Tmem205, Crb3, Mri1,
Ndufv1, Zfp300, Gopc, Nup153, Dctn2, Exoc2, Mbtps1, Amz1, Med15, Snx5, Eeig2, Zfp819, Bpifb6, Tepsin, Gabpb1, Rev3l, Vmn1r5, Asic4, Ubap2l, Zfp971, Arl1, Myo7a, Tbc1d10a, Ndufb11, Cnpy1,
Zfp180, Mpst, Ubr1, Ctc1, Atp6v1h, 1700001O22Rik, Slc41a3, Ptpra, Srsf3, Phyhip, Pcgf6, Epha10, Mob3b, Arc, Cyb5r2, Btbd19, Taz, Ighv8-4, Ube2m, Erp29, Sgk3, Atp6v1g1, Snap23, Tspan14, Ptpn11,
Ramacl, Cenpx, Gtf2e2, Cetn2, Atad2b, Cplane1, Tmem132a, Rnf20, Chac1, Marchf5, Elmo2, Ccdc73, Fcmr, Ccnh, Ppil4, Ralgds, Uap1l1, Slamf8, Ddx52, Phldb2, Zfp365, Cfap53, Mcf2l, Cpne5, Paip1,
Adamtsl1, Apool, Ddit4, Smad3, Tiam2, Sltm, Mcmbp, Ddah2, Tshz3, N4bp2l1, Arfip2, Ccr7, Spire1, Slain1, Esf1, Mroh7, Mtx3, Rbpms, Srpra, Pdik1l, Wnt7b, Ift70b, Ache, Ifna4, Ech1,
Sp3, Stimate, Elp2, R3hdm1, Abcd4, Tyrobp, Trim59, Orc1, Rex1bd, Ucn2, Cpq, Ube2s, Sh3kbp1, S100pbp, Rars1, Naga, Bet1, Mta2, Rbx1, Slc16a5, Ccar2, Or52m1, Il1r1, Abcc6, Fam167b,
Svs3a, Tcf7, Trim44, Pik3r3, Lrrc51, Acat1, Sec16b, Trim16, Ppcdc, Nsmce1, Syt5, Ascc3, Clptm1l, Hvcn1, Zfp276, Ica1, Snx16, Usb1, Mtrr, Pmp22, Ap2m1, Nfat5, Cstf2, Gm16181, Parn,
Lipa, Ogdh, 6820408C15Rik, Mtx1, Cyp4a29, Ercc6l, Nacc1, H1f2, Rnf181, Etv3, Tafa3, Timeless, Ckb, Ptges3, Ugt1a1, Timm13, Abhd17b, Crkl, Ghrl, Rnf214, Phf7, Asns, Cbln2, Coa5, Galnt1,
Nhej1, Rnf103, Pusl1, Ak2, Ppid, Fosl1, Kctd18, Gtf2h4, Cdkn2aip, Hsd17b11, Rpusd3, Polr1a, Ceacam1, Dop1b, Cnot2, Trpc1, Pkn1, Art3, Atf6b, Cchcr1, Dnajb11, Pelp1, Trit1, Lrrc8a, Flt3l,
Oas1a, Gsk3a, Utp3, Zfp771, Sfswap, Tinag, Acot2, Ptprd, Pxk, Mynn, Shb, Vps4b, Sspo, Zfp719, Tmod3, Parm1, Nr6a1, Sec13, Sin3a, Psma4, Phtf1, Slmap, Gzmg, Dnal4, Tcf7l2,
Dhfr, Col15a1, Rnps1, Lmbr1l, Syngr3, Alpk2, Nlrp1b, Yipf6, Atp8b2, Gzf1, Fas, Pcgf1, Crat, Atrn, Mpv17l2, Aak1, Lsmem1, Nop14, Enox2, Erfe, Mcrs1, Surf6, Zfp599, Dnttip1, Chd1,
Fndc3a, Cert1, Pou4f1, Tnfrsf23, Fbxo24, Slfn1, Nlgn3, Tmem156, Rnf41, Anks3, Pcgf3, G6pc3, Sidt2, Mpp1, Fxr1, Cd55, Smagp, Cox6b1, Asah1, Mtap, Bap1, Chmp1b2, Sertad2, Prdx4, Mrps27,
Gm26938, Akap11, Eif2s3x, Epn3, Stmn1, Ap2a1, Gm136, Cyhr1, Alg11, Atg4a, Shroom1, Gm6133, Anp32a, Armcx5, Samd3, Hax1, Fbxo44, Tedc1, Erlin1, Ago2, Dynll2, Abraxas1, Tcf24, Zfp280d, Rmnd5b,
Cep131, Chpt1, Immp1l, Commd3, Cdk5, Nhsl1, 4930558K02Rik, Matk, Aif1, Micu1, Cep19, N4bp2, Txnip, Cnst, Slamf6, Tbck, Inafm2, Rbm3, Batf, Ankrd49, Vipas39, Troap, Oga, Uhrf2, Rasgrp2,
Nabp1, Golga7, Ccdc32, Tmem123, Atxn10, Snx1, Ino80, Arap2, Hsd17b8, Pus7, Dner, Polr2m, Lgi4, Ubtfl1, Plekha6, Sycn, Nup133, Fxr2, Prelp, Csnk1d, Cckbr, Cyth1, Trim13, Nrtn, Zfp661,
Ndufb2, Pdf, Niban3, Uba3, Ccl4, Stx3, Kif13a, Fyb1, Rpusd1, Ppfibp1, Id2, Plk4, Eif1a, Cd37, Mical1, Slc39a13, Meiob, Zfp638, Gspt2, Colgalt1, Wbp1, Leprot, Pex5, Plpp3, Nae1,
Rps14, Cars2, Per1, Axdnd1, Keg1, Pcdh15, Ankrd27, Aldh1b1, Tmem234, Mrpl46, Gm4841, Kbtbd8, Dhx30, Tmem106a, Ccdc87, Rsbn1l, Letm1, Prpsap2, Or6c2b, Cflar, Lpin3, Hnrnpll, Serac1, Mtln, Acap1,
Fam174c, Intu, Rpl12, Brd3, Sptssa, Exosc4, Tbc1d31, Usp20, Cdk1, Card14, Fam222a, Arhgap20, Pnkp, Asxl2, Tuba1b, Alg2, Atp5f1a, Zbtb21, Vmn1r4, Zfp40, Cfap251, Rnpep, Gna13, Fahd2a, Xndc1,
Or2c1, Itgb5, Exoc5, Sod1, Ndrg2, Ddx3y, Tbc1d22b, Hprt1, Cdk12, Cdkl4, Cldn7, Rad17, Gng5, Mtarc2, Mtch1, Orc4, Gpr108, Gm21969, Rhbdd2, Sbds, Nlrp1a, Ap1s1, Tex48, P2rx3, Zfat,
Mvb12b, Spata7, Aicda, Hif1an, Ube4a, Filip1l, Fuca2, Spon2, H2ac4, Syngap1, Nuak1, Cyth3, Fgf2, Vps53, Rnf31, Ntpcr, Ofcc1, Naa40, Alg13, Gmeb1, Morc2a, Sytl4, Slc39a10, Tmem255b, Met,
Frmd8, Ddx60, Hnrnpa3, Fev, Dbnl, Alg10, Gpc5, Pla2g12b, Fem1b, Sp1, Ankrd40, Eif2a, Shcbp1l, Ahdc1, Tspyl2, Lrrc27, Gbp8, Rab3gap2, D630039A03Rik, Zbtb11, Trib2, Usp1, Zfp808, Eef1akmt4, Spg7,
Mepe, Irf8, Mettl16, Rab32, Hs6st1, Rab24, Dennd2d, Msantd2, Palb2, Slc35d2, Ninj1, Hebp1, Arel1, Gde1, Trim21, Clpx, Pogz, Il1rapl2, Ube2t, Itgad, Akap7, Utp23, Stk38, Ms4a1, Oog4,
Tmem258, Ring1, Ap2a2, Shprh, Elovl5, Ttc16, Orai2, Synj2, Dcdc2a, Kbtbd13, Ptges, Trmt13, Styx, Or4p22, Slain2, Plin3, Cd1d1, Pink1, Ndufs3, Supt20, Oip5, H2-DMb2, Fhad1, Ggt1, Fxyd5,
Hgfac, Mnat1, Afp, Ptp4a1, Ddx24, Clta, Sorbs3, Atp6v0a2, Naa60, Rer1, Cox4i1, Hoxb7, Stra6l, Sh3bgrl3, Mblac1, Stam, Usp5, Prss32, Eea1, Ninl, Puf60, Fam124b, Prps1l3, Mrps31, Atxn1,
Gm28778, Mgat1, Ap2b1, Npepl1, Isoc2a, Emc3, Spin1, Kansl1, Hic1, Tesc, Traj33, Acss1, Dlx1, Btd, Bcat1, Picalm, Adar, Or13a27, Mst1r, Pdpk1, Prokr1, Znrd2, E2f2, Hgsnat, Zfp668,
Creld1, Rtn4ip1, Slc67a2, Il9, Socs3, Sh3bp4, Srrt, Rps18, Tmsb4x, Ormdl1, Net1, Sarnp, Zfp296, Gpr146, Mmab, Ap1g2, Bcl2l15, Dclre1b, Cnot10, Lrch1, Etaa1, Appbp2, Prc1, Rnf2, Depdc1a,
Anapc16, Lonp1, Tvp23a, Tbk1, Zfp263, Vapb, Igll1, Slc1a5, Lrmda, Dact3, Adcyap1r1, Nucb2, Tnfaip8l1, Mctp1, Atg2b, Cd28, Gadd45a, Uspl1, 4930518I15Rik, Cmpk2, Scart1, Ppp4r2, Spindoc, Sort1, Ifit1bl1,
Stk38l, Zdhhc14, Dip2c, Dnmt1, Ccdc88c, Ncam2, Rtp3, Gimap5, Nfya, Kif13b, Hoga1, Mgst3, St7l, Hormad2, Slc66a1, Rapgefl1, Ighv9-4, Chst10, Rnf220, Helz2, Dyrk2, Il2rb, Ap1ar, Fkbp7, Fbp1,
Arpc5, S100a6, Icam5, Timm17a, Uqcc2, Bnc2, Aamdc, Numb, Sele, Fbxl4, Smim14, Cbx1, Ift54, Prkacb, Map2k1, Socs6, Ddx39a, Tmem198, Cln3, Spred2, Med19, Uxt, Gpr174, Eef1akmt3, Psg17,
Gm8439, Tmem160, Polr3gl, Phf6, Krtap1-3, Tmem18, Spata6, Ube2l6, Gtf2h5, Fbxo32, Pnpt1, Lin7c, B3gnt5, Abcb1a, Ipo11, Rpl9, Gtpbp2, Rybp, Lst1, Cyb5r3, Pias3, Plpp6, Adprm, Aknad1, Ddx19a,
Qtrt2, Dusp2, Anp32e, Clasp1, Klc4, Riox2, Mrps10, Fam120a, Zfp810, Ankzf1, Cstb, Procr, Gstk1, Sp100, Mtmr1, Sec61g, Ppdpf, Grm8, Igsf5, Tulp2, Hlf, H1f1, Arrdc3, Gak, Pfkp,
Snd1, Ccdc138, Atg2a, Nxph3, Fem1a, Apex2, Hipk2, Tgtp2, Ppip5k2, Gpr35, Gm21985, Wipf2, Irf2, Bpnt1, Gga2, Aimp1, Irak4, Map6, Tbx19, Sugp2, Xpc, Bzw1, Katnal2, Orc3, Agpat1,
Mypop, Cfap210, Zfc3h1, Adgra2, Irgq, Gfra4, Myorg, Plekhg5, Mrpl27, Hnrnpr, Lix1l, Otof, Trbj1-1, Cdk10, Bnip3, P2rx7, Sgo2, Ano10, Tmub2, Tspan6, Gmppb, Mns1, Gpsm3, Cxxc5, Tfam,
Ints10, Mdm2, Fmc1, Slc4a1ap, Ppih, Echdc1, Slc25a40, Kpnb1, Cluh, Rabl3, Vipr1, Neb, Nfe2l2, Dcaf7, Atp6v0c, Garre1, Zcchc3, Dnaaf1, Ralgps1, Klrk1, Ccser2, Ddr2, Tmx1, Sp9, Lsg1,
Nlrp6, Chfr, Arsg, Lpar1, Dbn1, Coprs, Ndufc1, Pskh1, Oxa1l, Taf1c, Nle1, Sik2, Bpi, Cdca4, Ly6g5b, Rnf121, Serp2, Bmp1, Zfp408, Ankrd60, Dapl1, Golga4, Bccip, Kif21a, Clcn5,
Fam168b, Vbp1, Bphl, Snapc5, Stxbp3, Lrriq3, Miip, Ptma, Anks1b, Ube2w, Alkbh1, Pafah1b1, Ube2d3, Rsad2, Ccser1, 2700049A03Rik, Top3b, Atp2a2, Hspa8, Rsph4a, Ifit2, Dlgap1, Fbxo3, Heyl, Rsu1,
Sh2d1b1, Igsf6, Art4, Actr3, Edn1, Elavl4, Ppip5k1, Ssr4, Trav6d-4, Cep43, Creg1, 1700029H14Rik, Brwd3, Glul, Fancl, Ankrd54, Slc26a9, Liph, Uprt, Abcb7, Zfp827, Ndufs6, Snx29, Ube2j2, Tshz1,
Amot, Mpg, Hps1, Mmd2, Myo1f, Ifrd1, Fam221b, Cops8, Sec22c, Trnp1, Mtmr9, Snrpf, Capzb, Mcm10, Slc27a4, Slc35b4, Kidins220, Slc6a3, Large2, Srsf4, Peds1, AU041133, Siva1, Pglyrp1, Adamtsl4,
Ost4, Rnf139, Serpinb8, Ppp1r10, Pla2g5, Cd160, Flii, Tfrc, Nrp2, Get3, Cirbp, Pianp, Smim35, Ptprs, Iqsec1, Vps36, Iqcb1, Amacr, Lgi1, Or2t6, Nampt, Il18rap, Airim, Tmem209, Nars1,
Tent5c, Azi2, Katnip, Metap1, Efl1, Pank4, Xpnpep3, Gtf3a, Jade2, Mogat2, Rrm1, Hyou1, Cstf1, Impdh1, Sack1d, Hycc2, Ift74, Srprb, Crygn, 3300002I08Rik, Prss55, Zfp69, Ampd2, Hcn3, Tnrc6b,
Ets1, Tcf15, Slc8b1, Eif3l, Acbd6, Nipsnap3b, Mpi, Gna12, Tmem273, Cyp4f18, Mapkapk2, Exo1, Hipk1, Idh1, Herc1, Kcng2, Yju2, Cdca7, Tmem43, Emc1, Asb3, Opa1, Bscl2, Gatad2b, Tfeb,
Rbfox2, B4galt3, Opn1sw, Kctd14, Sdk2, Ube2i, Cln8, Zfp729a, Sec23b, Txlna, Tnrc6c, Cep120, Chchd6, Mipep, Cndp2, Smyd3, Gtf2ird2, Glrx, Zbtb41, Msi2, Efnb2, Brap, Nmt2, Acta2, Fanci,
Pgrmc2, Tex10, Brk1, Asap2, Fut7, Gm9978, Snx25, Pgd, Map4k1, Zscan20, Rchy1, Zfp2, Hipk4, Nsfl1c, Pitpna, Kmt2b, Pold2, Uty, Zfp94, Zscan2, Zfp101, Tmem86b, Zup1, Hspb6, Tacc1,
Park7, Blmh, Crtam, Slc16a14, Dync1h1, Ice2, Naa35, Elovl4, Tubgcp2, Rpl10a, P4ha1, Grk4, Prph2, Vps37b, Tmem107, Nup54, Nphp4, Ears2, Naglu, Rbm25, Myh9, Fuz, Tlcd1, Pitpnm2, Dtwd2,
Kcnj2, Btc, Kdm1b, Capn5, Tesmin, Emd, Insig2, Bri3, Kcnk2, Rufy1, Slc2a13, Apc, Crybg2, Rbfox3, Zfp160, Trmt112, Dynlrb1, Mpc1, Tirap, Fasl, Cdk5r1, Atox1, Ighv1-24, Tha1, Mpzl3,
Dhx16, Plcxd2, Hnrnpm, Ttc9c, Zfp672, Fhip2a, Npl, H3-3a, Cdc42ep2, Plekhd1, Gm10392, Slc1a4, Oard1, Bud31, Lrrc3c, Spink10, Gpc3, Gns, Fnbp1, Dock10, Rngtt, Rnasel, Dhrs2, Hmgb4, Ttc39c
